Organism: Homo sapiens
Source: Rat Genome Database disease ontology annotations
Evidence codes: IAGP association of genotype and phenotype; ISS sequence or structural similarity

Genes annotated directly (10):
- AKAP9 (A-kinase anchoring protein 9): IAGP from ClinVar PMID:23861362
- DSP (desmoplakin): IAGP from ClinVar PMID:25351510
- FBN1 (fibrillin 1): IAGP from ClinVar PMID:19012347
- KCNH2 (potassium voltage-gated channel subfamily H member 2): IAGP from ClinVar PMID:19716085; IAGP from ClinVar PMID:25741868
- KCNJ16 (potassium inwardly rectifying channel subfamily J member 16): IAGP from ClinVar PMID:25741868
- KCNJ8 (potassium inwardly rectifying channel subfamily J member 8): IAGP from ClinVar PMID:25741868
- LOC110121269: IAGP from ClinVar PMID:24033266; IAGP from ClinVar PMID:25741868
- SCN10A (sodium voltage-gated channel alpha subunit 10): IAGP from ClinVar PMID:24998131; IAGP from ClinVar PMID:25053638; IAGP from ClinVar PMID:25691686; 2 more
- SCN5A (sodium voltage-gated channel alpha subunit 5): IAGP from ClinVar; IAGP from ClinVar PMID:10377081; IAGP from ClinVar PMID:10508990; 87 more | susceptibility, IAGP from OMIM
- SCNN1A (sodium channel epithelial 1 subunit alpha): IAGP from ClinVar PMID:25741868

Disease: Brugada syndrome 1
A Brugada syndrome that has material basis in heterozygous mutation in the SCN5A gene on chromosome 3p22.
Identifier: DOID:0110218
Synonyms: BRGDA1; right bundle branch block, St segment elevation, and sudden death syndrome
Parent terms: is a Brugada syndrome; is a autosomal dominant disease
